microRNA set: aortic valve morphogenesis (GO:0003180)
Species: Homo sapiens
Database: miEAA, GO Annotations indirect mature

microRNAs (649):
hsa-let-7a-3p, hsa-let-7b-3p, hsa-let-7b-5p, hsa-let-7c-5p, hsa-let-7f-1-3p, hsa-let-7f-2-3p, hsa-let-7g-5p, hsa-let-7i-5p, hsa-miR-1-3p, hsa-miR-100-5p, hsa-miR-101-3p, hsa-miR-101-5p, hsa-miR-103a-3p, hsa-miR-105-5p, hsa-miR-106a-3p, hsa-miR-106a-5p, hsa-miR-106b-5p, hsa-miR-107, hsa-miR-10b-5p, hsa-miR-1178-5p, hsa-miR-1182, hsa-miR-1185-1-3p, hsa-miR-1185-2-3p, hsa-miR-1185-5p, hsa-miR-1193,
hsa-miR-1200, hsa-miR-1203, hsa-miR-1207-5p, hsa-miR-122-5p, hsa-miR-1225-3p, hsa-miR-1228-3p, hsa-miR-122b-5p, hsa-miR-1238-3p, hsa-miR-124-3p, hsa-miR-1245a, hsa-miR-1246, hsa-miR-1247-5p, hsa-miR-1253, hsa-miR-1258, hsa-miR-125a-5p, hsa-miR-126-3p, hsa-miR-1264, hsa-miR-1266-3p, hsa-miR-1267, hsa-miR-127-5p, hsa-miR-1276, hsa-miR-1277-3p, hsa-miR-1277-5p, hsa-miR-128-1-5p, hsa-miR-128-3p,
hsa-miR-1283, hsa-miR-1287-5p, hsa-miR-129-5p, hsa-miR-1293, hsa-miR-1294, hsa-miR-1299, hsa-miR-1304-3p, hsa-miR-1305, hsa-miR-1307-3p, hsa-miR-130a-3p, hsa-miR-130b-3p, hsa-miR-132-3p, hsa-miR-1323, hsa-miR-1324, hsa-miR-134-5p, hsa-miR-1343-3p, hsa-miR-1343-5p, hsa-miR-135a-5p, hsa-miR-135b-5p, hsa-miR-136-5p, hsa-miR-137-3p, hsa-miR-138-5p, hsa-miR-139-3p, hsa-miR-139-5p, hsa-miR-140-5p,
hsa-miR-141-3p, hsa-miR-142-3p, hsa-miR-142-5p, hsa-miR-143-3p, hsa-miR-143-5p, hsa-miR-144-3p, hsa-miR-144-5p, hsa-miR-145-5p, hsa-miR-1468-3p, hsa-miR-146a-5p, hsa-miR-147a, hsa-miR-148a-3p, hsa-miR-148b-3p, hsa-miR-149-5p, hsa-miR-151a-3p, hsa-miR-153-3p, hsa-miR-1538, hsa-miR-155-3p, hsa-miR-155-5p, hsa-miR-15a-3p, hsa-miR-15a-5p, hsa-miR-15b-5p, hsa-miR-16-1-3p, hsa-miR-16-5p, hsa-miR-17-5p,
hsa-miR-181a-5p, hsa-miR-181b-5p, hsa-miR-181c-5p, hsa-miR-182-5p, hsa-miR-1827, hsa-miR-183-3p, hsa-miR-183-5p, hsa-miR-185-5p, hsa-miR-186-5p, hsa-miR-187-5p, hsa-miR-188-5p, hsa-miR-18a-5p, hsa-miR-18b-5p, hsa-miR-1908-5p, hsa-miR-1909-3p, hsa-miR-190a-3p, hsa-miR-1910-3p, hsa-miR-1913, hsa-miR-1915-3p, hsa-miR-192-3p, hsa-miR-192-5p, hsa-miR-195-5p, hsa-miR-196a-3p, hsa-miR-196a-5p, hsa-miR-196b-5p,
hsa-miR-199a-5p, hsa-miR-199b-5p, hsa-miR-19a-3p, hsa-miR-19b-3p, hsa-miR-200a-3p, hsa-miR-200b-3p, hsa-miR-200c-3p, hsa-miR-202-5p, hsa-miR-203a-3p, hsa-miR-204-5p, hsa-miR-205-5p, hsa-miR-206, hsa-miR-208a-3p, hsa-miR-208a-5p, hsa-miR-208b-3p, hsa-miR-208b-5p, hsa-miR-20a-5p, hsa-miR-20b-5p, hsa-miR-21-5p, hsa-miR-210-3p, hsa-miR-211-5p, hsa-miR-2115-3p, hsa-miR-212-3p, hsa-miR-214-3p, hsa-miR-215-5p,
hsa-miR-216a-3p, hsa-miR-216a-5p, hsa-miR-217-5p, hsa-miR-218-2-3p, hsa-miR-218-5p, hsa-miR-219a-5p, hsa-miR-219b-3p, hsa-miR-22-3p, hsa-miR-221-3p, hsa-miR-2276-3p, hsa-miR-2276-5p, hsa-miR-2278, hsa-miR-2392, hsa-miR-23b-3p, hsa-miR-23b-5p, hsa-miR-24-3p, hsa-miR-2467-3p, hsa-miR-25-3p, hsa-miR-2682-5p, hsa-miR-26a-5p, hsa-miR-26b-5p, hsa-miR-27a-3p, hsa-miR-27b-3p, hsa-miR-296-5p, hsa-miR-299-5p,
hsa-miR-29a-3p, hsa-miR-29b-1-5p, hsa-miR-29b-3p, hsa-miR-300, hsa-miR-301a-3p, hsa-miR-301b-3p, hsa-miR-302b-3p, hsa-miR-302d-3p, hsa-miR-302f, hsa-miR-3065-5p, hsa-miR-3074-5p, hsa-miR-30a-3p, hsa-miR-30a-5p, hsa-miR-30b-5p, hsa-miR-30c-1-3p, hsa-miR-30c-2-3p, hsa-miR-30c-5p, hsa-miR-30d-5p, hsa-miR-30e-5p, hsa-miR-3118, hsa-miR-3121-5p, hsa-miR-3123, hsa-miR-3124-3p, hsa-miR-3135b, hsa-miR-3140-3p,
hsa-miR-3148, hsa-miR-3150a-3p, hsa-miR-3151-5p, hsa-miR-3152-3p, hsa-miR-3153, hsa-miR-3164, hsa-miR-3169, hsa-miR-3175, hsa-miR-3189-5p, hsa-miR-3194-3p, hsa-miR-32-5p, hsa-miR-3200-5p, hsa-miR-323a-3p, hsa-miR-324-3p, hsa-miR-324-5p, hsa-miR-326, hsa-miR-329-3p, hsa-miR-330-3p, hsa-miR-335-3p, hsa-miR-335-5p, hsa-miR-338-5p, hsa-miR-339-3p, hsa-miR-33a-3p, hsa-miR-33a-5p, hsa-miR-33b-3p,
hsa-miR-33b-5p, hsa-miR-340-5p, hsa-miR-342-5p, hsa-miR-345-3p, hsa-miR-34a-3p, hsa-miR-34a-5p, hsa-miR-34b-3p, hsa-miR-34b-5p, hsa-miR-34c-3p, hsa-miR-34c-5p, hsa-miR-3605-5p, hsa-miR-3606-5p, hsa-miR-3609, hsa-miR-361-5p, hsa-miR-3613-3p, hsa-miR-3614-5p, hsa-miR-3617-5p, hsa-miR-3619-5p, hsa-miR-362-3p, hsa-miR-3622b-5p, hsa-miR-363-3p, hsa-miR-3652, hsa-miR-3655, hsa-miR-3666, hsa-miR-3678-3p,
hsa-miR-3679-5p, hsa-miR-3681-3p, hsa-miR-3685, hsa-miR-3688-3p, hsa-miR-3690, hsa-miR-3691-5p, hsa-miR-370-3p, hsa-miR-3714, hsa-miR-371a-5p, hsa-miR-372-3p, hsa-miR-372-5p, hsa-miR-373-3p, hsa-miR-374a-3p, hsa-miR-375-3p, hsa-miR-376b-5p, hsa-miR-376c-5p, hsa-miR-377-3p, hsa-miR-379-3p, hsa-miR-380-3p, hsa-miR-381-3p, hsa-miR-384, hsa-miR-3909, hsa-miR-3910, hsa-miR-3929, hsa-miR-3941,
hsa-miR-3943, hsa-miR-3978, hsa-miR-409-3p, hsa-miR-410-3p, hsa-miR-411-3p, hsa-miR-422a, hsa-miR-423-3p, hsa-miR-424-5p, hsa-miR-425-5p, hsa-miR-4252, hsa-miR-4254, hsa-miR-4257, hsa-miR-4279, hsa-miR-4282, hsa-miR-4284, hsa-miR-4287, hsa-miR-4291, hsa-miR-4295, hsa-miR-4302, hsa-miR-4306, hsa-miR-4313, hsa-miR-4316, hsa-miR-4318, hsa-miR-4324, hsa-miR-4325,
hsa-miR-4326, hsa-miR-4327, hsa-miR-4328, hsa-miR-4430, hsa-miR-4436b-5p, hsa-miR-4438, hsa-miR-4445-5p, hsa-miR-4447, hsa-miR-4452, hsa-miR-4455, hsa-miR-4469, hsa-miR-4472, hsa-miR-4478, hsa-miR-448, hsa-miR-4480, hsa-miR-4483, hsa-miR-4484, hsa-miR-4485-5p, hsa-miR-4490, hsa-miR-4493, hsa-miR-4495, hsa-miR-4496, hsa-miR-449a, hsa-miR-449b-5p, hsa-miR-449c-5p,
hsa-miR-4501, hsa-miR-4502, hsa-miR-450b-3p, hsa-miR-4511, hsa-miR-452-5p, hsa-miR-4533, hsa-miR-4537, hsa-miR-454-3p, hsa-miR-4635, hsa-miR-4638-5p, hsa-miR-4644, hsa-miR-4649-3p, hsa-miR-4651, hsa-miR-466, hsa-miR-4662a-5p, hsa-miR-4664-5p, hsa-miR-4666a-3p, hsa-miR-4667-5p, hsa-miR-4668-5p, hsa-miR-4671-5p, hsa-miR-4672, hsa-miR-4676-3p, hsa-miR-4685-3p, hsa-miR-4690-3p, hsa-miR-4691-5p,
hsa-miR-4693-5p, hsa-miR-4695-3p, hsa-miR-4698, hsa-miR-4699-3p, hsa-miR-4700-5p, hsa-miR-4722-5p, hsa-miR-4726-3p, hsa-miR-4728-3p, hsa-miR-4731-3p, hsa-miR-4732-5p, hsa-miR-4733-5p, hsa-miR-4743-5p, hsa-miR-4745-3p, hsa-miR-4747-3p, hsa-miR-4747-5p, hsa-miR-4752, hsa-miR-4753-5p, hsa-miR-4755-5p, hsa-miR-4757-5p, hsa-miR-4758-3p, hsa-miR-4763-3p, hsa-miR-4768-3p, hsa-miR-4772-3p, hsa-miR-4774-5p, hsa-miR-4782-3p,
hsa-miR-4782-5p, hsa-miR-4789-5p, hsa-miR-4790-3p, hsa-miR-4793-5p, hsa-miR-4794, hsa-miR-4796-3p, hsa-miR-4801, hsa-miR-484, hsa-miR-485-5p, hsa-miR-486-5p, hsa-miR-488-3p, hsa-miR-489-3p, hsa-miR-491-5p, hsa-miR-494-3p, hsa-miR-495-3p, hsa-miR-495-5p, hsa-miR-497-3p, hsa-miR-497-5p, hsa-miR-499a-5p, hsa-miR-5003-3p, hsa-miR-5003-5p, hsa-miR-5006-3p, hsa-miR-5007-3p, hsa-miR-5011-5p, hsa-miR-503-3p,
hsa-miR-503-5p, hsa-miR-504-3p, hsa-miR-505-3p, hsa-miR-506-3p, hsa-miR-508-3p, hsa-miR-5088-3p, hsa-miR-5089-3p, hsa-miR-5089-5p, hsa-miR-5092, hsa-miR-5093, hsa-miR-511-3p, hsa-miR-512-3p, hsa-miR-514a-3p, hsa-miR-514b-3p, hsa-miR-515-5p, hsa-miR-516b-5p, hsa-miR-5196-3p, hsa-miR-5196-5p, hsa-miR-519a-3p, hsa-miR-519b-3p, hsa-miR-519c-3p, hsa-miR-519d-3p, hsa-miR-519d-5p, hsa-miR-519e-5p, hsa-miR-520a-3p,
hsa-miR-520d-5p, hsa-miR-520h, hsa-miR-524-5p, hsa-miR-526b-3p, hsa-miR-539-5p, hsa-miR-541-3p, hsa-miR-543, hsa-miR-544b, hsa-miR-545-3p, hsa-miR-548aa, hsa-miR-548ac, hsa-miR-548ae-3p, hsa-miR-548ah-3p, hsa-miR-548ah-5p, hsa-miR-548aj-3p, hsa-miR-548aj-5p, hsa-miR-548am-3p, hsa-miR-548an, hsa-miR-548ap-3p, hsa-miR-548aq-3p, hsa-miR-548as-3p, hsa-miR-548at-3p, hsa-miR-548at-5p, hsa-miR-548av-3p, hsa-miR-548aw,
hsa-miR-548ay-3p, hsa-miR-548bb-3p, hsa-miR-548c-3p, hsa-miR-548d-3p, hsa-miR-548f-5p, hsa-miR-548g-3p, hsa-miR-548g-5p, hsa-miR-548h-3p, hsa-miR-548j-3p, hsa-miR-548o-3p, hsa-miR-548t-3p, hsa-miR-548u, hsa-miR-548x-3p, hsa-miR-548x-5p, hsa-miR-548z, hsa-miR-551b-5p, hsa-miR-555, hsa-miR-5582-3p, hsa-miR-5590-3p, hsa-miR-561-3p, hsa-miR-5680, hsa-miR-5685, hsa-miR-5688, hsa-miR-5691, hsa-miR-5694,
hsa-miR-5695, hsa-miR-5698, hsa-miR-5699-5p, hsa-miR-570-3p, hsa-miR-5700, hsa-miR-5701, hsa-miR-5702, hsa-miR-5706, hsa-miR-574-3p, hsa-miR-574-5p, hsa-miR-580-3p, hsa-miR-582-3p, hsa-miR-582-5p, hsa-miR-584-3p, hsa-miR-584-5p, hsa-miR-590-5p, hsa-miR-592, hsa-miR-595, hsa-miR-603, hsa-miR-606, hsa-miR-607, hsa-miR-6072, hsa-miR-6077, hsa-miR-6079, hsa-miR-608,
hsa-miR-6081, hsa-miR-610, hsa-miR-6124, hsa-miR-6125, hsa-miR-6126, hsa-miR-6128, hsa-miR-615-3p, hsa-miR-6165, hsa-miR-619-3p, hsa-miR-623, hsa-miR-624-3p, hsa-miR-625-3p, hsa-miR-627-3p, hsa-miR-630, hsa-miR-633, hsa-miR-636, hsa-miR-637, hsa-miR-641, hsa-miR-642a-5p, hsa-miR-646, hsa-miR-6499-3p, hsa-miR-6501-3p, hsa-miR-6501-5p, hsa-miR-6507-5p, hsa-miR-6511a-5p,
hsa-miR-6512-5p, hsa-miR-6513-5p, hsa-miR-652-3p, hsa-miR-654-5p, hsa-miR-655-3p, hsa-miR-655-5p, hsa-miR-663a, hsa-miR-664a-5p, hsa-miR-665, hsa-miR-668-5p, hsa-miR-670-3p, hsa-miR-6716-5p, hsa-miR-6722-3p, hsa-miR-6728-5p, hsa-miR-6731-5p, hsa-miR-6733-5p, hsa-miR-6737-5p, hsa-miR-6739-5p, hsa-miR-6741-3p, hsa-miR-6742-5p, hsa-miR-6743-3p, hsa-miR-6744-3p, hsa-miR-6747-5p, hsa-miR-6749-3p, hsa-miR-675-5p,
hsa-miR-6758-3p, hsa-miR-6758-5p, hsa-miR-6761-3p, hsa-miR-6763-5p, hsa-miR-6764-5p, hsa-miR-6766-3p, hsa-miR-6768-3p, hsa-miR-6769a-5p, hsa-miR-6769b-5p, hsa-miR-6770-5p, hsa-miR-6777-3p, hsa-miR-6783-3p, hsa-miR-6783-5p, hsa-miR-6787-3p, hsa-miR-6787-5p, hsa-miR-6788-5p, hsa-miR-6792-3p, hsa-miR-6793-3p, hsa-miR-6796-5p, hsa-miR-6805-3p, hsa-miR-6806-5p, hsa-miR-6808-5p, hsa-miR-6812-5p, hsa-miR-6818-3p, hsa-miR-6818-5p,
hsa-miR-6819-5p, hsa-miR-6820-3p, hsa-miR-6820-5p, hsa-miR-6825-5p, hsa-miR-6832-3p, hsa-miR-6832-5p, hsa-miR-6833-5p, hsa-miR-6835-3p, hsa-miR-6838-5p, hsa-miR-6840-3p, hsa-miR-6844, hsa-miR-6852-3p, hsa-miR-6856-5p, hsa-miR-6867-5p, hsa-miR-6871-5p, hsa-miR-6878-5p, hsa-miR-6880-3p, hsa-miR-6881-5p, hsa-miR-6882-3p, hsa-miR-6884-3p, hsa-miR-6884-5p, hsa-miR-6885-3p, hsa-miR-6891-3p, hsa-miR-6892-3p, hsa-miR-6893-5p,
hsa-miR-7-1-3p, hsa-miR-7-2-3p, hsa-miR-7-5p, hsa-miR-7151-3p, hsa-miR-7152-5p, hsa-miR-7155-5p, hsa-miR-7159-5p, hsa-miR-7160-5p, hsa-miR-7161-5p, hsa-miR-7162-3p, hsa-miR-744-5p, hsa-miR-761, hsa-miR-765, hsa-miR-769-3p, hsa-miR-7843-3p, hsa-miR-7849-3p, hsa-miR-7851-3p, hsa-miR-8056, hsa-miR-8062, hsa-miR-8063, hsa-miR-8066, hsa-miR-8079, hsa-miR-8084, hsa-miR-8085, hsa-miR-8089,
hsa-miR-8485, hsa-miR-873-5p, hsa-miR-875-3p, hsa-miR-876-3p, hsa-miR-892a, hsa-miR-892c-3p, hsa-miR-9-5p, hsa-miR-921, hsa-miR-922, hsa-miR-92a-2-5p, hsa-miR-92a-3p, hsa-miR-92b-3p, hsa-miR-93-3p, hsa-miR-93-5p, hsa-miR-935, hsa-miR-937-5p, hsa-miR-939-5p, hsa-miR-940, hsa-miR-943, hsa-miR-944, hsa-miR-96-5p, hsa-miR-98-3p, hsa-miR-98-5p, hsa-miR-99a-5p
